Organism: Homo sapiens
Source: ChEA3 tissue library, osteoblast
Content: genes co-expressed with the factor in samples of this tissue

Co-expressed genes (300):
ASCC3, ARFGEF2, FRMD6, ENTPD7, EIF2AK4, ARHGAP24, RAB3GAP2, SEC23A, SKIC3, GJA1, ZNF699, SOAT1, ARMH4, DYRK2, ZNF407, SEC31A, ANKRD27, AVL9, ARHGAP31, FOCAD, LNX2, WIPI1, DIP2B, OSBPL8, ZNF221,
PIK3C2A, SPRING1, MSANTD4, FAM114A2, COPA, USP32, PDXDC1, COG6, ITPR2, TMTC3, GOLGA4, CNST, CHD9, FAP, RANBP2, CPEB4, CLASP2, KLHL8, ABCC4, RAB2A, AKAP9, HDLBP, SENP5, PIP4K2A, WDR7,
SLC4A7, TRIP12, MFAP3L, SRPK2, TMED2, ZNF440, DMXL2, ATXN1, ANKIB1, BIRC6, SNPH, ARFGEF1, CCSER2, KLF12, TTC3, MID2, AC093724.2, TMX2P1, SLC39A9, NNT, SLC39A11, JHY, RTCA, NMD3, KCTD20,
DENND1B, CSNK1G1, NUDT4B, NUDT4P2, RPS6KC1, OPA1, CPNE8, GAN, ZNF518B, ACOX1, GPATCH2, LRP12, MAGI1, TPST2, ATR, DOCK1, ZNF644, SLC35B4, PARG, ZCCHC7, CDYL, CADPS2, ENPP7P12, CUL5, ATP7B,
RNF180, HEATR5B, FAM185A, SIGLEC15, RHOQ, NACC2, NAV3, SLC10A7, DMRTA1, BBS9, CLTC, HMBOX1, PIGM, TSNAX-DISC1, FAM151B, CD2AP, MGA, TMEM181, FCF1P5, ZBED6, RIMBP3, RASAL2, DNAJC3, FPR3, USP9X,
ZSCAN20, RGPD8, AKR1E2, ARHGAP42, CTNND1, STARD4, GFOD1, HERC1, DNAJC24, PRR14L, SLC33A1, SLC25A46, FNIP2, UVRAG, GNPTAB, ZNF81, PSME4, SLC35F5, TANGO6, COPB1, ACTR8, RREB1, MYO5A, FBXL13, PCYT1A,
LIFR, ZNF281, TATDN2P2, KLHL28, RHOBTB1, SBNO1, MIB1, RELCH, SLC20A2, PPP1R3D, FBXW8, TPRXL, SETD7, CARNMT1, ACTG1P10, OSBPL9, RLIM, LRRC37B, TET2, ACTR3, RP11-353N4.5, WSB2, BAG4, TANC1, DDI2,
KPNA4, WWP1, LYST, UGGT1, COP1, RGS4, VCPIP1, TXNRD3, FNDC3B, PWWP2A, CA13, TRIM32, MICU3, RPN1, KPNA6, RP11-541M12.3, SEL1L3, KIF13A, DGKH, WASHC5, AC013264.1, FOXN2, SLC25A30, USP38, ZNF613,
SLC25A51, PAQR3, ITSN2, RIT1, COPG1, KLHL18, LDLR, SHROOM4, FAM114A1, LNPEP, H3-7, MEIS3P1, TUT7, KDM5A, GOLGA5, DHX29, TPM1, TXNP6, RUBCNL, TMED7, KDM5B, BLZF2P, DNAJC13, XIAP, OAT,
CCDC186, SACS, CARMIL1, PLPP6, ZBTB41, DNAJC16, USO1, SATB2, NBPF25P, SEC23IP, COQ10B, ATAD2B, BTBD7, LARP4, PPP3CC, AL109923.1, RNF14, ASAH2B, RP11-403I13.4, CRACR2A, RCN1, UBR3, SYNC, UNC13B, CHFR,
GPR34, SDAD1, SPTLC2, ATP13A3, RICTOR, LARGE1, MYLK, LRRC37A15P, SYDE2, MEF2C, PTPN14, TRIO, FKBP14, DNM1P47, SLC16A7, TAF2, DYNC1I1, PRDX3P4, SLC25A32, NUFIP2, ZNF485, FNIP1, LRP6, IL13RA1, AC096949.1,
TAS2R15P, CCDC6, RSPRY1, ANO10, NBAS, KDELR3, LIMS1, CCDC149, OSTM1, UBR1, STXBP5, NSUN3, BX842568.2, TNIK, PPIP5K2, SLC30A7, GALNT3, CHM, VPS50, HIF1A, PANK3, ENAH, TENM4, ZNF417, IGF2R

Transcription factor: ZNF69 (zinc finger protein 69)
